Amoebic Dysentery due to Entamoeba Histolytica
Homo sapiens, Rat Genome Database disease ontology annotations

Identifier: DOID:9000917
Parent terms: is a Amebic Dysentery
Evidence codes: IEP expression pattern

Genes annotated directly (1):
- IL25 (interleukin 25): IEP PMID:28246365
